CTD-2619J13.14
Homo sapiens, miEAA, NPInter mature

microRNAs (3):
hsa-miR-152-3p, hsa-miR-330-3p, hsa-miR-433-3p
